Transcription factor: AT3G07340
Species: Arabidopsis thaliana
Database: AGRIS AtRegNet

Confirmed direct targets, PMID 25533953 (1):
- CYP98A3 (cytochrome P450, family 98, subfamily A, polypeptide 3)
